P5CS deficiency
Homo sapiens, GenCC gene-disease validity submissions

Identifier: MONDO:0100126

Genes (1):
- ALDH18A1 (aldehyde dehydrogenase 18 family member A1): definitive (semidominant, ClinGen) PMID:11092761 PMID:19648921; definitive (semidominant, Illumina) PMID:25613900 PMID:26026163
